GO term: positive regulation of transforming growth factor beta3 production
Species: Rattus norvegicus
Database: Gene Ontology annotations
Description: Any process that activates or increases the frequency, rate, or extent of production of transforming growth factor-beta3.
Identifier: GO:0032916
Synonyms: positive regulation of TGF-B3 production; positive regulation of TGFB3 production; positive regulation of transforming growth factor-beta3 production; up regulation of transforming growth factor-beta3 production; up-regulation of transforming growth factor-beta3 production; upregulation of transforming growth factor-beta3 production
Parent terms: is a regulation of transforming growth factor beta3 production; is a positive regulation of transforming growth factor beta production
Regulates: positively regulates transforming growth factor beta3 production
Aspect: biological process
Evidence codes: IDA direct assay; IMP mutant phenotype

Genes annotated directly (3):
- Creb1 (cAMP responsive element binding protein 1): involved in, IMP PMID:16891311; IMP PMID:21308733
- Mir149 (microRNA 149): involved in, IDA (occurs in fibroblast) PMID:28627609
- Smad3 (SMAD family member 3): involved in, IMP PMID:16891311
